Relations of Homo sapiens ANAPC7 in curated interaction databases, through Pathway Commons

ANAPC7 interacts with AMZ1 (BioGRID) [PMID 33961781]; ANAPC1 (IntAct/DIP/BioGRID/HPRD) [PMID 10318877, 10500174, 10922056, 11076961, 16648845, 20360068 and 9 more]; ANAPC10 (IntAct/DIP/BioGRID/HPRD) [PMID 10318877, 10922056, 16648845, 21186364, 22939629, 25043029 and 5 more]; ANAPC11 (IntAct/DIP/HPRD) [PMID 10922056, 16648845, 25043029, 26083744, 27120157, 27509861]; ANAPC13 (IntAct/DIP/BioGRID) [PMID 20360068, 22939629, 25043029, 26083744, 27120157, 27509861 and 2 more]; ANAPC15 (IntAct/DIP/BioGRID) [PMID 23007861, 25043029, 26083744, 26496610, 27120157, 27509861 and 1 more]; ANAPC16 (IntAct/DIP/BioGRID) [PMID 20360068, 25043029, 25490258, 26083744, 26344197, 27120157 and 3 more]; ANAPC2 (IntAct/DIP/BioGRID/HPRD) [PMID 10318877, 10500174, 10922056, 12956947, 21186364, 22939629 and 6 more]; ANAPC4 (IntAct/DIP/BioGRID/HPRD) [PMID 10318877, 10500174, 10922056, 12956947, 16648845, 21186364 and 15 more]; ANAPC5 (IntAct/DIP/BioGRID/HPRD) [PMID 10318877, 10500174, 10922056, 16648845, 20360068, 21186364 and 8 more]; APC2 (HPRD) [PMID 16648845]; ATG7 (BioGRID) [PMID 33961781]; ATRX (BioGRID) [PMID 35831314]; AURKA (BioGRID) [PMID 32989298]; AURKB (IntAct/BioGRID) [PMID 32707033]; B4GALT2 (BioGRID) [PMID 33961781]; BAP1 (IntAct/BioGRID) [PMID 19615732, 35446349]; BIRC3 (BioGRID) [PMID 30948266]; BRD1 (BioGRID) [PMID 31753913]; BRD3 (BioGRID) [PMID 30554943]; BRD4 (BioGRID) [PMID 32416067]; BRD7 (BioGRID) [PMID 30940648]; BUB1B (IntAct/BioGRID/HPRD) [PMID 10477750, 20360068, 23160376, 23288039, 26986935, 27509861 and 2 more]; C16orf87 (IntAct/BioGRID) [PMID 28514442, 33961781]; C9orf78 (BioGRID) [PMID 35241646].
ANAPC7 interacts with CACNG4 (BioGRID) [PMID 26186194]; CCDC8 (BioGRID) [PMID 24711643]; CCNF (BioGRID) [PMID 36114006]; CCT6A (IntAct/BioGRID) [PMID 30021884]; CDC16 (IntAct/DIP/BioGRID/HPRD) [PMID 10318877, 10477750, 10500174, 10922056, 16648845, 20360068 and 12 more]; CDC20 (IntAct/DIP/BioGRID/HPRD) [PMID 10318877, 12956947, 18997788, 19826003, 20360068, 23160376 and 9 more]; CDC23 (IntAct/DIP/BioGRID/HPRD) [PMID 10318877, 10500174, 10922056, 16648845, 20360068, 21186364 and 9 more]; CDC26 (IntAct/DIP/BioGRID/HPRD) [PMID 10922056, 16648845, 20360068, 25043029, 26083744, 26344197 and 4 more]; CDC27 (IntAct/DIP/BioGRID/HPRD) [PMID 10318877, 10477750, 10500174, 10922056, 12956947, 14657031 and 26 more]; CDC5L (IntAct/BioGRID) [PMID 20467437]; CDH1 (HPRD) [PMID 12956947]; CDT1 (BioGRID) [PMID 18162579]; CFAP97 (IntAct/BioGRID) [PMID 26496610]; CFTR (IntAct) [PMID 36012204]; CIAO2A (BioGRID) [PMID 33961781]; CIT (BioGRID) [PMID 31586073]; COPS5 (IntAct/BioGRID) [PMID 21145461]; CREBBP (BioGRID) [PMID 16319895, 19826003]; CRY2 (BioGRID) [PMID 25756610]; CUL3 (BioGRID) [PMID 35563538]; CUL9 (BioGRID) [PMID 33705438]; CYLD (BioGRID) [PMID 31067453]; D2HGDH (BioGRID) [PMID 33961781]; E2F1 (BioGRID) [PMID 25368385]; EEF1AKMT3 (BioGRID) [PMID 33961781].
ANAPC7 interacts with EGLN3 (BioGRID) [PMID 26972000]; EP300 (BioGRID) [PMID 16319895]; ESR1 (IntAct/BioGRID) [PMID 31527615]; ESR2 (BioGRID) [PMID 29509190]; FBXO5 (IntAct/DIP/BioGRID) [PMID 16921029, 26083744, 33961781]; FMR1 (IntAct) [PMID 31413325]; FOXQ1 (IntAct/BioGRID) [PMID 25609649]; FOXS1 (IntAct/BioGRID) [PMID 25609649]; FZR1 (IntAct/DIP/BioGRID/HPRD) [PMID 10500174, 12956947, 21186364, 23160376, 25043029, 26083744 and 2 more]; GATA4 (BioGRID) [PMID 35182466]; GPR17 (BioGRID) [PMID 33961781]; GPR45 (BioGRID) [PMID 33961781]; GRAP2 (BioGRID) [PMID 26186194]; GYPA (BioGRID) [PMID 33961781]; H1-0 (BioGRID) [PMID 35271311]; H2AC4 (BioGRID) [PMID 27248496]; H2AC8 (BioGRID) [PMID 27248496]; H2BC21 (BioGRID) [PMID 35271311]; H2BC3 (BioGRID) [PMID 27248496]; H3-3A (BioGRID) [PMID 36089195]; H3-3B (BioGRID) [PMID 36089195]; H3C1 (BioGRID) [PMID 36089195]; H3C10 (BioGRID) [PMID 36089195]; H3C11 (BioGRID) [PMID 36089195]; H3C12 (BioGRID) [PMID 36089195].
ANAPC7 interacts with H3C2 (BioGRID) [PMID 36089195]; H3C3 (BioGRID) [PMID 36089195]; H3C4 (BioGRID) [PMID 36089195]; H3C6 (BioGRID) [PMID 36089195]; H3C7 (BioGRID) [PMID 36089195]; H3C8 (BioGRID) [PMID 36089195]; H4C1 (BioGRID) [PMID 27248496, 30804502]; H4C11 (BioGRID) [PMID 27248496, 30804502]; H4C12 (BioGRID) [PMID 27248496, 30804502]; H4C13 (BioGRID) [PMID 27248496, 30804502]; H4C14 (BioGRID) [PMID 27248496, 30804502]; H4C15 (BioGRID) [PMID 27248496, 30804502]; H4C16 (BioGRID) [PMID 27248496, 30804502]; H4C2 (BioGRID) [PMID 27248496, 30804502]; H4C3 (BioGRID) [PMID 27248496, 30804502]; H4C4 (BioGRID) [PMID 27248496, 30804502]; H4C5 (BioGRID) [PMID 27248496, 30804502]; H4C6 (BioGRID) [PMID 27248496, 30804502]; H4C8 (BioGRID) [PMID 27248496, 30804502]; H4C9 (BioGRID) [PMID 27248496, 30804502]; HMGA1 (BioGRID) [PMID 35271311]; HNRNPH1 (BioGRID) [PMID 26760575]; HSPB1 (IntAct/BioGRID) [PMID 25277244]; IMMP1L (IntAct/BioGRID) [PMID 31617661]; INF2 (BioGRID) [PMID 33961781].
ANAPC7 interacts with LAMP1 (IntAct/BioGRID) [PMID 28514442]; LATS2 (BioGRID) [PMID 29183995]; MAD2L1 (IntAct/BioGRID) [PMID 26986935, 27509861, 33961781]; MAGIX (IntAct/BioGRID) [PMID 26186194, 28514442, 33961781]; MAP1B (BioGRID) [PMID 35831314]; MDC1 (BioGRID) [PMID 19826003, 22990118]; MINDY4 (BioGRID) [PMID 29795372]; MN1 (BioGRID) [PMID 31839203]; MTCH1 (BioGRID) [PMID 32877691]; NAP1L4 (BioGRID) [PMID 26344197]; NCL (BioGRID) [PMID 26344197]; NEK2 (IntAct/BioGRID) [PMID 23288039, 29863498, 36736316]; NOTCH1 (IntAct/BioGRID) [PMID 23022380]; NPAS1 (BioGRID) [PMID 33961781]; NUCKS1 (BioGRID) [PMID 35271311]; NUMA1 (BioGRID) [PMID 35271311]; OGT (BioGRID) [PMID 32994395]; PARP1 (BioGRID) [PMID 35271311]; PAXIP1 (BioGRID) [PMID 22990118]; PHF8 (BioGRID) [PMID 23979597]; PLEKHA4 (BioGRID) [PMID 31091453]; PLEKHO2 (BioGRID) [PMID 26186194]; PLK1 (IntAct/BioGRID) [PMID 25659891, 32707033]; PPARD (BioGRID) [PMID 33961781]; PPP2CA (BioGRID) [PMID 28404789].
ANAPC7 interacts with PRKCSH (BioGRID) [PMID 26186194]; PRKN (BioGRID) [PMID 35256949, 35509820]; PSMA5 (BioGRID) [PMID 34831298]; PTEN (IntAct/BioGRID) [PMID 21241890, 31685992]; PTGER4 (IntAct/BioGRID) [PMID 28298427]; PTGES3 (BioGRID) [PMID 35271311]; PUDP (BioGRID) [PMID 33961781]; RECQL4 (BioGRID) [PMID 29229926]; RRP1B (IntAct) [PMID 20926688]; RUFY1 (BioGRID) [PMID 36282215]; S100A7L2 (BioGRID) [PMID 33961781]; SETD1A (BioGRID) [PMID 31076518]; SH3KBP1 (BioGRID) [PMID 19531213]; SIRT6 (BioGRID) [PMID 24169447]; SMAD4 (BioGRID) [PMID 31932471]; SMARCAD1 (BioGRID) [PMID 21549307]; SOHLH1 (BioGRID) [PMID 33961781]; SOX2 (IntAct/BioGRID) [PMID 23667531]; STAU1 (BioGRID) [PMID 36232890]; SULT1C4 (BioGRID) [PMID 33961781]; SUPT6H (BioGRID) [PMID 26344197]; TAF4 (BioGRID) [PMID 26344197]; TANK (IntAct/BioGRID) [PMID 30561431]; TBX5 (BioGRID) [PMID 35182466]; TIPARP (BioGRID) [PMID 35439318].
ANAPC7 interacts with TNRC6A (BioGRID) [PMID 28813667]; TP53BP1 (BioGRID) [PMID 22990118]; TRIM25 (BioGRID) [PMID 29117863]; TRIM28 (BioGRID) [PMID 35271311]; TRIM33 (BioGRID) [PMID 23160376]; TRIM67 (BioGRID) [PMID 36215168]; TRMT10C (BioGRID) [PMID 35831314]; TULP3 (BioGRID) [PMID 33187986]; UBC (BioGRID) [PMID 16196087, 23314748]; UBE2S (BioGRID) [PMID 25306923]; UPP1 (BioGRID) [PMID 33961781]; USP37 (BioGRID) [PMID 21596315, 26299517]; VCP (BioGRID) [PMID 23383273]; VIRMA (BioGRID) [PMID 29507755]; WDR5 (BioGRID) [PMID 32076268]; WDR76 (BioGRID) [PMID 27248496]; WEE1 (BioGRID) [PMID 36736316]; XPO1 (BioGRID) [PMID 26673895]; ZFYVE21 (BioGRID) [PMID 20890123]; ZRANB1 (BioGRID) [PMID 33853758, 35944360].
ANAPC7 is in a complex with ANAPC1 (IntAct/CORUM) [PMID 9469815, 9695848, 10318877, 14681455, 15678131, 16364912 and 1 more]; ANAPC10 (IntAct/CORUM) [PMID 9695848, 10318877, 14681455, 15678131, 16364912, 16896351]; ANAPC11 (IntAct) [PMID 9695848, 14681455, 15678131, 16364912, 16896351]; ANAPC13 (IntAct) [PMID 9695848, 14681455, 15678131, 16364912, 16896351]; ANAPC15 (IntAct) [PMID 9695848, 14681455, 15678131, 16364912, 16896351]; ANAPC16 (IntAct) [PMID 9695848, 14681455, 15678131, 16364912, 16896351]; ANAPC2 (IntAct/CORUM) [PMID 9469815, 9695848, 10318877, 14681455, 15678131, 16364912 and 1 more]; ANAPC4 (IntAct/CORUM) [PMID 9469815, 9695848, 10318877, 14681455, 15678131, 16364912 and 1 more]; ANAPC5 (IntAct/CORUM) [PMID 9469815, 9695848, 10318877, 14681455, 15678131, 16364912 and 1 more]; CDC16 (IntAct/CORUM) [PMID 9469815, 9695848, 10318877, 14681455, 15678131, 15916961 and 2 more]; CDC23 (IntAct/CORUM) [PMID 9469815, 9695848, 10318877, 14681455, 15678131, 16364912 and 1 more]; CDC26 (IntAct) [PMID 9695848, 14681455, 15678131, 16364912, 16896351]; CDC27 (IntAct/CORUM) [PMID 9469815, 9695848, 10318877, 14681455, 15678131, 15916961 and 2 more].